protein-arginine omega-N symmetric methyltransferase activity
Gallus gallus, Gene Ontology annotations

Catalysis of the addition of a second methyl group to methylated peptidyl-arginine. Methylation is on the terminal nitrogen (omega nitrogen) residue that is not already methylated, resulting in symmetrical peptidyl-N(omega),N'(omega)-dimethyled arginine residues.

Identifier: GO:0035243
Synonyms: protein arginine omega-N symmetric methylase activity; protein arginine omega-N symmetric methyltransferase activity
Parent terms: is a protein-arginine N-methyltransferase activity
Aspect: molecular function
Evidence codes: IBA biological aspect of ancestor; IEA electronic annotation; ISS sequence or structural similarity

Genes annotated directly (4):
- NDUFAF7 (NADH:ubiquinone oxidoreductase complex assembly factor 7): enables, IEA; IBA
- PRMT9 (protein arginine methyltransferase 9): enables, IEA
- PRMT5 (protein arginine methyltransferase 5): enables, IEA
- PRMT7 (protein arginine methyltransferase 7): enables, IEA; ISS
